# LIM domain binding

Organism: Homo sapiens
Source: Gene Ontology annotations
Aspect: molecular function
Evidence codes: IEA electronic annotation; IPI physical interaction; ISS sequence or structural similarity; NAS non-traceable author statement

Binding to a LIM domain (for Lin-11 Isl-1 Mec-3) of a protein, a domain with seven conserved cysteine residues and a histidine, that binds two zinc ions and acts as an interface for protein-protein interactions.

Genes annotated directly (7):
- LDB2 (LIM domain binding 2): enables, ISS
- LDB1 (LIM domain binding 1): enables, IPI with LMX1B PMID:12792813; ISS; IEA
- ISL1 (ISL LIM homeobox 1): enables, IEA
- KAT14 (lysine acetyltransferase 14): enables, NAS PMID:10924333
- TLN1 (talin 1): enables, IPI with UniProtKB:Q80XB4 PMID:10320340
- ACTN2 (actinin alpha 2): enables, IEA
- RIPK2 (receptor interacting serine/threonine kinase 2): enables, IPI with TRIP6 PMID:15657077

Identifier: GO:0030274
Parent terms: is a protein domain specific binding
